Set: UBL4A
Species: Homo sapiens
Database: Harmonizome dataset Pathway Commons Protein-Protein Interactions
Description: ubiquitin-like 4A.  (NCBI Entrez Gene Database, 8266)
Link: http://www.ncbi.nlm.nih.gov/gene/8266
Set type: interacting protein
Association: protein-protein associations from low-throughput or high-throughput protein-protein interaction data
Measurement: association by data aggregation

Genes (928):
RAB8B, SLC25A11, MAP3K3, EXOSC10, EXOC7, RPL18, NONO, DHX15, SRP19, AUP1, SERPINH1, NEDD8, TUBGCP4, PSMC2, CHD4, PPP5C, CAND1, HNRNPK, RBM10, MDN1, RNF130, IK, HIC2, KHSRP, UBR2,
RACK1, RUVBL1, YWHAE, NPM1, DIDO1, APBB1IP, BLM, LMNA, INTS8, SPTAN1, TSG101, RNF2, RUVBL2, ANAPC1, RBM15, ERCC6L, DUT, AURKB, SPTBN1, VPS33A, TECR, EIF5B, RPL27A, STAB1, DRG1,
COPS3, RXRB, RPS24, MOGS, CTTN, MORF4L2, DOCK8, SNRNP40, RPL26, MAP2K2, COXFA4, PTBP3, TUBA4A, STUB1, BCLAF1, DDX6, SEC23B, ANXA7, HSPA1L, NUP153, MTA2, METTL23, RPS6, TOX4, MVP,
TWF1, EIF4A2, SMC1A, YEATS4, EIF4G2, SIN3A, INTS6, CDK18, PRAME, EFTUD2, NACC1, ILF3, RPL7, RPL14, ABCF1, P4HA1, SUPV3L1, UPF2, SRSF4, DCTN2, TRUB1, HDAC1, SMC2, CKAP5, GTF3C2,
BZW1, UBE2S, SREK1, LARP4B, SHOC2, RAB39A, CDV3, EIF2D, RPL13, KIF21A, SNRPD3, CHD8, ACTB, SNRNP70, EIF3E, ATR, WRNIP1, CDK9, RPL23A, SFPQ, TAOK1, NDUFA7, UQCRC1, STAT3, RAD50,
HNRNPA2B1, NCAPD2, MLH1, ELAVL1, GTF3C5, EIF2B4, PPP2R1A, DHCR24, GOLGB1, ORC3, FIP1L1, PRPF19, EXOC2, LAS1L, PARVA, DDX19B, PABPC4, THY1, MAP7, HSPA9, CHERP, ERLIN2, RPL18A, PFKP, MAP2K4,
CTNND1, DDX3X, TMED2, GTF2I, GNAS, HNRNPA3, DIAPH1, ABCF3, PUF60, DNAJA1, EIF3B, YTHDC2, SRSF6, MTR, GAPDH, VCP, KANSL1, VPS36, TANC2, STAG1, CD320, CCT3, PDE12, RPS26, TUBA1A,
RPL36, RBM27, THOC1, RPL37A, SRP54, ELF2, HNRNPR, RPS9, CHEK1, MTA3, RPS6KA4, ACTR2, TRIP13, GTF3C1, PIK3R4, USP13, WDR5, LDHB, SF3A1, ACTC1, RAB1B, TIAL1, SF3A2, SHC1, HSD17B12,
PABPC1, RAB14, FAM162A, RPN2, ITPK1, RPS28, HNRNPA0, EPS8L2, KIF4A, SYNCRIP, ETV6, NBN, EIF2S3, U2SURP, TARDBP, PSMD12, SGTA, XPO6, SCP2, NPLOC4, SRSF5, ERH, BTAF1, CAPG, RPS2,
COPS6, ARL6IP5, RFC4, VIM, TCAF1, ENAH, RAB1A, OLA1, GPS2, RTCB, MAP2K3, SARNP, RPS10, CCT7, SSUH2, SRPRA, LRRC1, TRIP12, POLR2E, PRDX4, RANGAP1, MRPS22, SMC4, CLP1, CUL5,
TUBGCP3, NR2F2, RIF1, TUBA1B, POLE, GNB4, FERMT1, SPIN1, GET4, INTS3, RPL28, WDR20, BUB1B, PRPF8, EIF3I, DDB1, HSPA5, RPL22, DCTN1, SLC25A6, EIF4A1, RAB15, ARAP1, HSPA12A, VAPB,
PABPN1, STXBP3, UBE2G2, CCT5, RPS17, SRSF1, RAE1, RPLP0, ATP5F1B, RAB35, SRSF11, CCT6A, EIF2S2, NUP37, RAB10, TRRAP, DNM2, NUP107, FANCD2, HNRNPU, SNRPD1, MPP2, ECT2, SRSF3, MSH6,
ELP1, DDX23, SNW1, RAD18, RPS27, RPS4X, DDX46, CDC20, OGT, DSP, PGRMC1, SCAF8, ATP5F1A, CHD1L, HSPA6, TAF12, CHD7, HSPA8, HIP1R, RAB13, VASP, SLC25A3, KIFBP, G3BP2, PRKDC,
SUGP1, SCRIB, DNAJB12, NUP93, LRRC47, RPL7A, UBE2Q1, RPS18, SETX, RPS5, SRSF7, RPL11, CPSF4, LAMP1, MARK2, LRRC40, ARGLU1, PPFIA1, USO1, CACYBP, XRN2, CCT4, TNPO1, EXOC1, PNN,
ANAPC2, RPL3, ATP5PO, LRRC59, ITCH, WDR18, DOCK5, RFC3, ACTG2, NFKB2, NIPBL, RAD21, WIZ, RPL13A, GET3, DYNC1LI2, PDLIM7, SSR4, SMN2, ZC3HC1, ATP5MK, NAT10, PRPF40A, TXN, RNF32-DT,
RPL31, MRPL53, FDFT1, CDC5L, NCAPG, DNAJC13, ARFGEF2, PARP4, RPS27A, GULP1, SEM1, UFD1, SEC23A, SMARCAD1, COPA, IPO5, NR2C2, C1QBP, EWSR1, CDKN2AIP, RPL32, PRPF6, PSMD13, SMARCC2, UBA5,
OGDH, HBS1L, MSH2, CANX, MELK, SCYL2, KNL1, UNC45A, RPN1, HNRNPC, TBL1XR1, GMPS, GCN1, AMBRA1, XPO5, HIPK4, SUGT1, CCNB1, RFX1, LDLRAP1, EIF3H, RBBP7, EIF2S1, PDCD6IP, RPS12,
HSPA1B, HSP90AB1, EHMT1, MAGED2, EEFSEC, RPL30, SF3B3, EHD1, MED16, SNRNP200, NSUN5, RPS15A, VPS33B, POLD1, UBE2M, USP39, FEN1, EXOC3, CSTF3, BABAM1, PCBP1, RPL38, LIMS1, AKAP8L, NUF2,
RPS6KB2, TUBA3E, YY1, NELFB, NUDC, EPPK1, INTS12, SMCHD1, PELP1, SRPRB, NOLC1, RAVER1, PAK4, SOD2, CCT2, LUC7L2, SMARCC1, SNX12, RPL23, CPD, SSBP1, KPNA2, PKN2, GEMIN6, AMFR,
TMED9, RPS3, AHNAK, DDX1, PQBP1, RNF17, TRAP1, DEPDC7, CPSF1, CDIPT, RPS14, SF3B4, SNRPE, CLNS1A, NFIC, RPSA, FUBP1, BAG6, KIF27, COPG1, HDLBP, CORO1C, SNUPN, SUMO1, RBBP4,
NDC80, CPNE3, RPS8, OXSR1, SEC61B, PCBP2, UMPS, EEF2, RPL29, CTNNA1, ROCK2, SENP3, RPL15, PCNT, RPL10, RPL12, GTF3C4, MATR3, HNRNPH1, ATP5PD, DDX21, MAP2K7, MAGEE2, SRSF2, RPS11,
BRD2, SNX2, RBM45, TLN2, BZW2, KIF2C, WDR33, PSTPIP2, COPS5, CHD3, TUBA8, EEF1A1, ZNF326, HNRNPD, PSMC4, CLASP1, GATAD2A, RFX5, PSMD2, HACD3, BRD8, SF3B1, ACAT1, ANAPC7, PRKAG1,
RPS16, SNAPC4, PHGDH, SEC24C, INTS13, DDX42, TPX2, HNRNPM, KDM1A, CAPZA1, AKAP8, NCAPH, TUBG1, BAG2, POLR3D, KCTD10, CS, CDC27, SMARCA2, NUP155, LRWD1, PRP4K, EIF3L, P4HB, ILF2,
GTPBP4, KHDRBS1, CYLD, DDX5, THRAP3, CBFB, PPP2R1B, CNOT10, SMARCE1, DMAP1, TLN1, SEH1L, ERAL1, MYH9, HSPA4L, ILK, ARFIP1, SQSTM1, EBNA1BP2, AP3B1, ACTA2, GEMIN4, RIOK1, EXOSC6, DPF2,
ADNP, TPR, DDX41, RANBP2, NDUFA2, TUBA1C, PSMC1, VPS51, CSE1L, TUBB3, RPL21, TRMT1L, EEF1AKMT3, U2AF2, SLC25A4, PLRG1, GATAD2B, SMC3, DIAPH3, SUPT16H, PKP3, RPLP2, RALY, GTF3C3, USP10,
PUM1, RPL24, SNRPB2, METTL13, ANXA11, TAF15, CNOT12, CDK12, PICALM, CPSF2, RPS7, FAM20B, GSPT1, SFI1, RBM39, SEC22B, USP24, TRIM28, BUB3, LMO7, DTYMK, SRRM2, UBA52, PHB2, HUWE1,
PUM2, RPS19, MED12L, CDK3, INTS1, COPB1, DDX39A, STX4, JAK1, TUBB1, EXOC5, PAXIP1, SND1, SMARCB1, PBRM1, PLEC, COPG2, UBC, IPO9, PTBP2, PRPF3, POLR1C, HSPB1, USP48, HSP90B1,
PPM1D, UBN1, MED12, NCOR1, ATRX, RPS3A, DYNC1LI1, YBX3, CCT8, HTATSF1, SMARCA5, HNRNPL, SNRPD2, RPS25, CSK, DYNC1H1, TUBB8, UBQLN1, MYBBP1A, BID, HDAC2, HSPD1, ACTA1, CLINT1, TNFAIP2,
ETF1, HNRNPAB, XRCC6, AP1B1, KIF11, DHX8, HELLS, HACL2, SPEN, RPL27, RFC5, CDC73, TMED1, PSME3, MAD1L1, NIBAN2, ELOC, FANCI, RCOR1, NTPCR, RPS21, HAUS7, EHD4, POLR2A, AFG2B,
UBE2N, RPL4, GSDME, DOCK1, CARD10, RPL36AL, SURF4, ARHGEF2, ATM, TUBGCP2, FYTTD1, TUFM, ACTG1, ARCN1, RBMX, RBM17, PPP1CA, SNRPA1, EDC4, MBD3, DNAJC7, ARID1A, PAK1, RPL5, RING1,
TCP1, MTREX, MED4, CUL1, SMARCD1, EPB41L3, ACIN1, EXOC4, THOC2, PA2G4, VRK1, KCTD3, TUBA3C, NSRP1, HSP90AA1, FAF1, SEPTIN7, BCL7C, NUCLEOLIN, DIABLO, GTPBP1, TRIM21, CCNT1, PELO, ACTL6A,
SRP72, DDX17, SNRPA, HNRNPF, FASN, PWP1, DHX9, CPSF7, RER1, CNOT1, NSF, PPP2CB, TAF5L, STK24, NUDT21, AURKA, ARF5, KTI12, PARVB, POGZ, PCF11, PSMD1, ACTR1A, PLOD2, CPSF3,
PPIB, THAP1, HNRNPA1, SRP68, TUBB4A, ARF4, MRE11, NR2F6, BRIX1, PSMD11, HIRA, UCHL5, RNF7, DOCK2, ANLN, CUL2, CDK1, PSMC6, PSMD3, MYO15B, RFC2, ZBTB7C, GEMIN5, RBBP5, CNOT3,
BCAS2, TUBB, IQGAP1, RBM4, BRD7, ELOB, SLC25A5, BAZ1A, TUBB4B, BRD4, DNM1L, WDR77, NF1, RNF185, PARP1, NELFCD, RAB8A, HNRNPH2, PTBP1, DDX47, LMAN2, RNF126, COPB2, BCAP31, ERCC1,
HSPA2, STX7, TAF9, PURA, DDX20, CLTC, RPL34, CDC23, YLPM1, HSPA4, KMT2D, NCOR2, FHOD1, SEC31B, SHROOM3, BUB1, PLK1, RPL8, POLR3E, RPL19, CDC16, TMED10, CWC15, RPL6, MORF4L1,
RBM14, WAPL, MACF1, IPO7, FUS, TMPO, RBM7, ORC2, AFG2A, STAG2, PRMT5, PHB1, APP, RPLP1, ZNF638, PSMC3, RPS13, PSMC5, TMOD3, SRRM1, RPS20, PRPF31, EIF3G, TTK, U2AF1,
SF3A3, GNB3, RPL10A, UPF1, FAF2, ARHGEF1, API5, EIF4A3, SEPTIN9, PFKM, SF3B2, AQR, HLTF, DDX39B, SYMPK, RACGAP1, MLKL, CCAR1, SART1, SPINDOC, PRCC, GNA14, DDX19A, NRG1, KPNB1,
LENG9, KPNA1, PRDX1
